Organism: Homo sapiens
Source: Human Phenotype Ontology gene annotations

Genes with this phenotype in their diseases (1):
- TRMT10C (tRNA methyltransferase 10C, mitochondrial RNase P subunit): combined oxidative phosphorylation defect type 30 (OMIM:616974, 1/1)

Phenotype: Absent otoacoustic emissions
Failure to record otoacoustic emissions (OAE), i.e., sounds generated from the cochlea in response to an acoustic stimulus and transmitted across the middle ear to the external ear canal.
Identifier: HP:6000182
Parent terms: is a Abnormal ear physiology
